Organism: Mus musculus
Source: MSigDB 2026.2.Mm, Mammalian Phenotype Ontology

Members (8):
Asah1, Cald1, Cavin1, Htr3a, Lmod1, Myocd, Slc3a1, Trp63

Set: MP_ABNORMAL_URINARY_BLADDER_DETRUSOR_SMOOTH_MUSCLE_MORPHOLOGY
any structural anomaly of the bundles of smooth muscle fibers forming the muscular wall of the urinary bladder, which are arranged in a longitudinal and a circular layer and, on contraction, serve to expel urine
Exact source: MP:0011774
